Organism: Homo sapiens
Source: Harmonizome dataset CTD Gene-Chemical Interactions
Set type: chemical
Association: gene-chemical associations by manual literature curation
Measurement: association by literature curation

Genes (7):
CYP2B6, CYP3A4, ESR1, ESR2, NR1I2, NR1I3, PGR

Gene list: nonachlor
Link: http://ctdbase.org/detail.go?type=chem&acc=C001870
